Organism: Homo sapiens
Source: DSigDB
Evidence: PubChem bioassay activity

Targets (1):
- POLK (DNA polymerase kappa): Potency 21.1923 uM

Compound: butein
